Gene class: Liver - NK-cells (Liver) (cell type enriched in tissue)
Species: Homo sapiens
Database: Human Protein Atlas

Genes (29):
EOMES, KLRC1, XCL1, FASLG, KLRD1, KLRF1, CD247, TRGV9, NCR1, CD7, CDHR1, GNLY, CD160, NKG7, CLIC3, MLC1, SH2D1B, PTGDR, S1PR5, FGFBP2, TMIGD2, IL2RB, MYBL1, FCRL3, KLRK1,
TRDC, GZMB, TXK, KLRB1
